Organism: Sus scrofa
Source: Gene Ontology annotations
Aspect: molecular function
Evidence codes: IEA electronic annotation

Genes annotated directly (1):
- DHFR (dihydrofolate reductase): enables, IEA

Further genes annotated to more specific terms (15):
AASS, ALDH1L1, ALDH1L2, BLVRB, CRYM, MTHFD1, MTHFD1L, MTHFD2, MTHFD2L, MTHFR, NOXRED1, PYCR1, PYCR2, PYCR3, QDPR

GO term: oxidoreductase activity, acting on the CH-NH group of donors, NAD or NADP as acceptor
Catalysis of an oxidation-reduction (redox) reaction in which a CH-NH group acts as a hydrogen or electron donor and reduces NAD or NADP.
Identifier: GO:0016646
Parent terms: is a oxidoreductase activity, acting on the CH-NH group of donors
Child terms with annotated genes: dihydrofolate reductase activity (1); 6,7-dihydropteridine reductase activity (1); methylenetetrahydrofolate dehydrogenase (NAD+) activity (1); methylenetetrahydrofolate dehydrogenase (NADP+) activity (4); methylenetetrahydrofolate reductase [NAD(P)H] activity (1); pyrroline-5-carboxylate reductase activity (4); saccharopine dehydrogenase activity (1); formyltetrahydrofolate dehydrogenase activity (2); folate reductase activity (1); thiomorpholine-carboxylate dehydrogenase activity (1); pyrroline-2-carboxylate reductase activity (1); riboflavin reductase [NAD(P)H] activity (1)
